GO term: fatty acid elongation, saturated fatty acid
Species: Macaca mulatta
Database: Gene Ontology annotations
Description: Elongation of a saturated fatty acid chain.
Identifier: GO:0019367
Parent terms: is a fatty acid elongation
Aspect: biological process
Evidence codes: IBA biological aspect of ancestor; IEA electronic annotation; ISS sequence or structural similarity

Genes annotated directly (5):
- ELOVL1 (ELOVL fatty acid elongase 1): involved in, IEA
- ELOVL4 (ELOVL fatty acid elongase 4): involved in, IEA; IBA; ISS
- ELOVL5 (ELOVL fatty acid elongase 5): involved in, IEA; IBA
- HSD17B12 (hydroxysteroid 17-beta dehydrogenase 12): involved in, IEA
- MED8 (mediator complex subunit 8): involved in, IEA

Genes annotated directly: involved in, IBA; IEA (4):
ELOVL2, ELOVL3, ELOVL6, ELOVL7
